Organism: Mus musculus
Source: MSigDB 2026.2.Mm, GO biological process

Members (21):
- Dbn1 (drebrin 1)
- Drd2 (dopamine receptor D2)
- Cntnap2 (contactin associated protein-like 2)
- Pten (phosphatase and tensin homolog)
- Ctnna2 (catenin alpha 2)
- Aph1c (aph1 homolog C, gamma secretase subunit)
- Drd4 (dopamine receptor D4)
- Chd8 (chromodomain helicase DNA binding protein 8)
- Dvl1 (dishevelled segment polarity protein 1)
- Slc6a3 (solute carrier family 6 (neurotransmitter transporter, dopamine), member 3)
- Grid2 (glutamate receptor, ionotropic, delta 2)
- Adora2a (adenosine A2a receptor)
- Grin3a (glutamate receptor ionotropic, NMDA3A)
- Fabp7 (fatty acid binding protein 7, brain)
- Aph1b (aph1 homolog B, gamma secretase subunit)
- Grin1 (glutamate receptor, ionotropic, NMDA1 (zeta 1))
- Bace1 (beta-site APP cleaving enzyme 1)
- Mdga1 (MAM domain containing glycosylphosphatidylinositol anchor 1)
- Nlgn3 (neuroligin 3)
- Nrxn1 (neurexin I)
- Drd3 (dopamine receptor D3)

Gene list: GOBP_PREPULSE_INHIBITION
prepulse inhibition
Exact source: GO:0060134
